Gene set: regulation of endosome size
Species: Homo sapiens
Database: Harmonizome dataset GO Biological Process Annotations 2025
Description: Any process that modulates the volume of an endosome, a membrane-bounded organelle that carries materials newly ingested by endocytosis. (Gene Ontology, GO_0051036)
Link: http://amigo.geneontology.org/amigo/term/GO:0051036
Set type: biological process
Association: gene-biological process associations from curated gene annotations
Measurement: association by literature curation

Genes (10):
- ALS2 (alsin Rho guanine nucleotide exchange factor ALS2)
- BLOC1S1 (biogenesis of lysosomal organelles complex 1 subunit 1)
- BLOC1S2 (biogenesis of lysosomal organelles complex 1 subunit 2)
- BORCS5 (BLOC-1 related complex subunit 5)
- BORCS6 (BLOC-1 related complex subunit 6)
- BORCS7 (BLOC-1 related complex subunit 7)
- BORCS8 (BLOC-1 related complex subunit 8)
- KXD1 (KxDL motif containing 1)
- RAB5A (RAB5A, member RAS oncogene family)
- SNAPIN (SNAP associated protein)
